GO0030878 thyroid gland development
Mus musculus, miEAA, miRWalk GO mature

microRNAs (11):
mmu-miR-136-5p mmu-miR-140-5p mmu-miR-17-5p mmu-miR-182-5p mmu-miR-23b-3p mmu-miR-24-3p mmu-miR-27b-3p mmu-miR-31-5p mmu-miR-324-3p mmu-miR-425-5p mmu-miR-7b-5p
